Organism: Rattus norvegicus
Source: Rat Genome Database disease ontology annotations
Evidence codes: ISO sequence orthology

Genes annotated directly (1):
- Ccdc50 (coiled-coil domain containing 50): ISO from CTD; ISO from OMIM; ISO from ClinVar PMID:12483295; 1 more

Disease: autosomal dominant nonsyndromic deafness 44
An autosomal dominant nonsyndromic deafness that is characterized postlingual onset with low to mild frequency progressive hearing loss and has material basis in mutation in the CCDC50 gene on chromosome 3q28.
Identifier: DOID:0110569
Synonyms: autosomal dominant deafness 44; AUTOSOMAL DOMINANT NONSYNDROMIC HEARING LOSS 44; CCDC50-RELATED CONDITION; DFNA44
Parent terms: is a autosomal dominant nonsyndromic deafness
